Organism: Homo sapiens
Source: miEAA, NPInter precursor

microRNAs (1):
hsa-mir-206

microRNA set: NONHSAG034250
